Gene set: prss1
Organism: Homo sapiens
Source: Harmonizome dataset GeneRIF Biological Term Annotations
Set type: biological term
Association: gene-biological term associations from literature-supported statements describing functions of genes
Measurement: association by literature curation
protease, serine, 1 (trypsin 1). This gene encodes a trypsinogen, which is a member of the trypsin family of serine proteases. This enzyme is secreted by the pancreas and cleaved to its active form in the small intestine. It is active on peptide linkages involving the carboxyl group of lysine or arginine. Mutations in this gene are associated with hereditary pancreatitis. This gene and several other trypsinogen genes are localized to the T cell receptor beta locus on chromosome 7. [provided by RefSeq, Jul 2008] (NCBI Entrez Gene Database, 5644)

Genes (6):
- BRAF (B-Raf proto-oncogene, serine/threonine kinase)
- CFTR (CF transmembrane conductance regulator)
- KRAS (KRas proto-oncogene, GTPase)
- PRSS1 (serine protease 1)
- PRSS2 (serine protease 2)
- SPINK1 (serine peptidase inhibitor Kazal type 1)
